Organism: Homo sapiens
Source: Harmonizome dataset TargetScan Predicted Conserved microRNA Targets
Set type: microRNA
Association: target gene-microRNA associations predicted using conserved miRNA seed sequences
Measurement: association by computational motif search

Genes (14):
- CSNK1D (casein kinase 1 delta)
- PTPRO (protein tyrosine phosphatase receptor type O)
- IER5L (immediate early response 5 like)
- KALRN (kalirin RhoGEF kinase)
- LENG8 (leukocyte receptor cluster member 8)
- BAZ2A (bromodomain adjacent to zinc finger domain 2A)
- ADGRL1 (adhesion G protein-coupled receptor L1)
- AGAP2 (ArfGAP with GTPase domain, ankyrin repeat and PH domain 2)
- ADAMTS4 (ADAM metallopeptidase with thrombospondin type 1 motif 4)
- KIAA0930 (KIAA0930)
- RIMS4 (regulating synaptic membrane exocytosis 4)
- MOCS1 (molybdenum cofactor synthesis 1)
- FOXP4 (forkhead box P4)
- SYNGAP1 (synaptic Ras GTPase activating protein 1)

Gene list: hsa-miR-4783-3p
Link: http://www.targetscan.org/cgi-bin/targetscan/vert_70/targetscan.cgi?mirg=hsa-miR-4783-3p
